Organism: Homo sapiens
Source: Probes & Drugs

Targets (4):
- ACHE (acetylcholinesterase (Yt blood group)): biochemical pActivity 4.55
- BCHE (butyrylcholinesterase): covalent; biochemical pActivity 4.6
- MAOA (monoamine oxidase A): biochemical pActivity 4.61
- MAOB (monoamine oxidase B): biochemical pActivity 4.8

Compound: PD168456
